Organism: Rattus norvegicus
Source: Gene Ontology annotations
Aspect: cellular component
Evidence codes: IBA biological aspect of ancestor; IEA electronic annotation; ISO sequence orthology; ISS sequence or structural similarity

Genes annotated directly (1):
- Pcna (proliferating cell nuclear antigen): part of, ISS; IBA; IEA; ISO

GO term: PCNA complex
A protein complex composed of three identical PCNA monomers, each comprising two similar domains, which are joined in a head-to-tail arrangement to form a homotrimer. Forms a ring-like structure in solution, with a central hole sufficiently large to accommodate the double helix of DNA. Originally characterized as a DNA sliding clamp for replicative DNA polymerases and as an essential component of the replisome, and has also been shown to be involved in other processes including Okazaki fragment processing, DNA repair, translesion DNA synthesis, DNA methylation, chromatin remodeling and cell cycle regulation.
Identifier: GO:0043626
Synonyms: PCNA homotrimer; proliferating cell nuclear antigen complex
Parent terms: is a DNA polymerase processivity factor complex; is a nuclear protein-containing complex
